Organism: Gallus gallus
Source: miEAA, miRBase Seed family mature

microRNAs (1):
- gga-miR-12247-3p

microRNA set: CCAGCAC
